HBP1 (HMG-box transcription factor 1)
Homo sapiens, ChEA3 tissue library, circulatory

Content: genes co-expressed with the factor in samples of this tissue

Co-expressed genes (300):
SWT1, FBXO38, HELQ, TCP11L2, ZRANB1, EIF4A2, EIF4B, UBR2, WDR48, OSBPL9, ATG14, DHX40, ZBTB1, FBXL5, ZNF436, WDR19, RGS9, CHD6, KDM5A, RNF19A, HERC1, RAPGEF2, SF3B1, RABGAP1, DOP1A,
APLF, HECTD1, NRSN1, SLC35A1, TTC21B, ZZZ3, CDK13, DENND4C, ANKRD28, AGGF1, PCF11, MPDZ, ARHGAP12, ZNF658, ARRDC3, WDR11, ZNF484, ZDBF2, KIAA1586, RP11-613C6.4, CEP85L, KLHL11, ZNF619, ZNF625, IMPG2,
ZNF776, JMY, TP53BP1, KIF27, ZNF350, ZBED6, RP11-635N19.2, APELA, ALDH8A1, TOGARAM1, ZNF644, CLK1, SPATA13, ZNF189, CEP57, FBXL3, ZNF627, IRF2, MIB1, BNIP2, GPBP1, TRIM23, STAG1, GIGYF2, RP11-443F16.1,
PHF3, TUT7, FRG1HP, PPWD1, USP33, RLF, ELP2, ZNF277, TRAPPC8, VCPIP1, FBXW7, MAN1A2, CEP162, IGBP1, ZNF616, FBXO34, RB1CC1, ASAH2B, MED23, EIF2AK3, GALK2, RANBP2, MCPH1, MTMR3, FAM149B1,
ZSCAN12, RNF169, ZBTB10, ELF2, EXOC4, PRKD3, ZNF354C, AASDH, RSRP1, WDR89, RP11-72B4.2, RCHY1, TBC1D23, RAB37, PIBF1, USP47, CEP112, TAF1, ANKRD36B, AL356053.1, RP11-15E18.5, WSB1, PEX1, DOCK1, SDAD1P1,
NBAS, ZNF24, PARGP1, PNPLA8, SETX, RAB8B, DNM1P47, TBCK, ZNF451, UBR5, FBXO21, RNF146, ZNF514, AFTPH, RBM5, SMG1P5, ZNF221, VPS41, LRIG3, MORC3, KLHDC2, ZNF140, CLNS1A, RP11-56B16.1, HEATR5B,
LMBRD1, OXR1, NXPE1, RP11-274B21.1, PDE4B, CRBN, SETDB1, ESCO1, WARS2, MYLIP, BRD10, NBR1, PPP4R3B, NUP210L, ZNF845, SLU7, RPS3P2, FRYL, AKT3, CLK4, DMXL1, KHNYN, CCNG1, RP11-449H3.3, ZNF805,
RUFY1, POFUT3, TRIP11, THUMPD1, KLHL2, REV1, SNX14, RSBN1, NPAT, ZEB1, HSD17B11, SMARCE1P1, SARAF, ABI1, TPP2, NMNAT1, AUH, ZNF510, CTD-3092A11.1, INVS, ERCC6L2, PHF14, EIF2A, KIDINS220, APPBP2,
MAP3K4, PLCG2, FAM204A, CATSPERE, EIF2S3, CAND1, CTB-159G17.4, AFG1L, DENND4A, PLA2G10, ITSN2, CCDC191, FABP7P1, JMJD1C, CEP192, ZNF638, METTL25, FUNDC2, MKRN5P, CCNT2, SNX2, TRAPPC11, UHRF2, SNX29P1, ERBIN,
DPRXP1, ANKRD36C, ZNF267, CASP8AP2, ATF2, ZNF148, PCM1, ZNF181, RP11-98J23.2, NSUN6, SOS2, KIF16B, ZUP1, TMEM232, BTAF1, LDHAL6B, SERINC1, SEPSECS, ABCA5, SRPK2, AGTPBP1, SESN1, MIA3, TASOR, SLC38A6,
ARFGEF1, EFCAB7, AL109923.1, MGP, RP1-128O3.6, RP5-1163L11.2, IFNGR1, RNF13, ACTR8, WAPL, VPS8, ZNF160, AC083875.2, RPS2P44, KDM5B, FTH1P24, RAP2A, TRMT5, TNPO1P1, RIMBP3, ZNF292, CREBRF, GUSBP9, ETAA1, TCAIM,
RP11-179D22.1, RP4-620E11.4, PAIP2, CADPS2, PLD1, PLEKHG6, NDUFA9P1, CTPS2, DUTP7, ZNF75A, ZMYM2, TOPORS, ZNF84, CAPN7, POFUT4, COP1, ANKRD26, DPYD, PNRC1, ZMYM5, RP11-812I20.2, DDX50, CBX3P3, DPYSL2, ZNF33B
